Transcription factor: MGA (MAX dimerization protein MGA)
Species: Homo sapiens
Database: ChEA3 tissue library, adipose
Content: genes co-expressed with the factor in samples of this tissue

Co-expressed genes (300):
ZNF483 ZNF200 TRMT9B SUCLG2P4 GPR83 GSTO2 MEGF11 ZNF557 TTC39B AC092881.1 TNRC6B GDAP2 CCNB3P1 RP11-484L7.1 KCTD9P1 RP11-44F14.1 AFG2A CYP20A1 RP11-147I3.1 MYH7B STXBP4 GJA1P1 RP11-174O3.3 XKR4 ATAD5
ZNF876P FAM186B ZNF492 CEP97 MEIOC GDAP1L1 HOOK3 AP002962.1 SLC18A1 LCOR AVL9 GCNT3 NUCLEOLINP1 BEND2 TAS2R3 RBFOX3 PCDHGA6 ATP6V0A2 OTUD4P1 RNF168 ZNF426 AQR RP11-15G8.1 RP11-820K3.2 ZNF407
FBXO24 ZNF625 CA14 TFAP4 RAD54L2 ADD2 SLC52A1 PALS2 ATXN7 COL19A1 KRT18P5 CFAP107 LRRC19 RP1-296G17.3 ZNF791 RBM22P2 METTL16 RSKR NR6A1 RPL7P21 TMEM33 SBNO1 RP1-179N16.3 EML6 ZNF562
ZDHHC15 RP11-571F15.3 SMIM18 WBP2NL TMEM239 KDM5A AP004289.2 NRBF2P5 AC138517.6 ZNF285 TATDN2P3 HDAC1P2 C10orf67 LPAR3 KB-1980E6.2 CSPP1 ZNF891 POU2F3 EMC3-AS1 FBXL20 PEAK3 AICDA MKRN9P RP1-34L19.1 TNIP3
AKNAD1 FAM74A4 LRRC74B RPL32P3 DLGAP1 ZNF546 LCA5L RP11-423E7.1 KIAA0586 EEF1A1P25 AC012454.4 ZNF141 CNNM2 CTD-2017C7.3 INTS6 PXYLP1 RP11-548H18.2 ARIH1 TMEM266 KAT6A STPG2 MTCO3P11 KIN RPL6P2 AC140076.1
AC083899.1 MTRNR2L7 RP11-567O18.1 TAGLN2P1 CTCFL PSMC1P2 AC005752.10 WI2-89927D4.1 CEP350 ZNF800 ICA1L ZBTB20 MIP CDKL4 SERBP1P5 ZNF652 CTD-2370N5.3 ACSF3 RP11-680E19.1 ARGFXP1 NIFKP4 RP11-109N23.5 BRWD1 DR1 RAPGEF6
TNFSF15 SYCP3 NEUROD1 DPH6 CCNL2P1 RPS13P2 MEIOSIN AC008686.1 BRD7P1 SWT1 UBTFL11 RREB1 RP11-694O4.1 MDGA2 ABC7-42418200C9.1 AC004076.9 AGBL2 RP11-603J24.7 CRB1 GPR157 RP4-673D20.6 RP3-347M6.2 RAB3IP RP11-47F1.1 HNF4A
NDE1 RAP2B CENPUP2 LIN52 LRP2BP AC074141.3 RP11-525E9.1 RP11-72K17.1 TPH1 NOL4 IL1RAPL1 POU2F1 NHLRC2 EEF1A1P33 RP11-349G13.3 SLC35G3 CTC-479C5.12 OR7E55P ERCC6L2 OR7E21P SLC13A1 THRAP3P1 EFCAB6 RRP15 PATJ
RPL7P10 RP11-375N9.2 RP11-451G4.2 PRAMEF17 STK33P1 MKI67P1 YBX2P1 ZNF674 HTATSF1P1 PHF5AP1 RP5-928E24.4 AP000357.4 CBX1P2 UBE2V1P9 MTRF1LP2 KRTAP5-4 DNAJC19P1 TAT RP11-179A10.2 OR7E148P OR4F6 RPS4XP13 LHX4 EEF1A1P31 CH507-42P11.1
SLC36A2 HMGN1P30 PTGES3P3 RP3-455H14.1 TBC1D3JP RP11-159K7.1 RP11-234A1.1 SEC63P2 TUBBP2 CD160 AOC1 RP11-356C4.6 TNRC18P3 ZNF506 HACE1 B3GALT1 AANAT ABC13-47656900H15.1 Z69890.1 EPHX4 CYP51A1P2 CTB-60B18.10 AC009948.7 ZNF606 TRIP11
TMEM105 SRFBP1 RPL3L RP11-101E3.5 HTN1 RP11-10O17.1 ACVR2B ZSWIM1 OPRK1 BDP1 RPS7P1 LIPG PCDHGA9 RUFY2 NPAT ZNF786 GPATCH2 ANKRD20A19P ZBED6 BCORP1 SKA1 TPI1P1 NUTM2B BTNL8 CEP43
ZNF121 ZBTB8B GBA3 ZC3H8 TOR1AIP2 UNC93B3 ZNF714 FTOP1 PDZD8 RICTOR ZBTB25 NLGN3 PCSK2 WIPF3 DUSP18 PCDH15 PLD5 PLEKHA3 EXOSC6 RGS9 PPIAL4G STAG2 CPLANE1 CEP128 PCDH9
